Organism: Xenopus tropicalis
Source: Alliance of Genome Resources disease annotations
Evidence codes: IEA electronic annotation

Associated genes (1):
- mlh3 (mutL homolog 3): implicated via orthology, IEA based on MLH3 (Hsa), MLH3 (Sce)

Disease: hereditary nonpolyposis colorectal cancer type 7
A Lynch syndrome that has material basis in mutation in the MLH3 gene on chromosome 14q24.3.
Identifier: DOID:0070276
Synonyms: hereditary nonpolyposis colorectal cancer-7; HNPCC7; MLH3-related Lynch syndrome
Parent terms: is a Lynch syndrome
